Organism: Danio rerio
Source: Gene Ontology annotations
Aspect: biological process
Evidence codes: IEA electronic annotation

Genes annotated directly (2):
- mtor (mechanistic target of rapamycin kinase): involved in, IEA
- abca2 (ATP binding cassette subfamily A member 2): involved in, IEA

Further genes annotated to more specific terms (77):
- abcb10 (ATP binding cassette subfamily B member 10)
- adam8b (ADAM metallopeptidase domain 8b)
- asb11 (ankyrin repeat and SOCS box containing 11)
- axin1 (axin 1)
- axin2 (axin 2 (conductin, axil))
- bcl2l16 (BCL2 like 16)
- brat1 (BRCA1 associated ATM activator 1)
- ccdc22 (CCC complex scaffolding subunit CCDC22)
- cdc20 (cell division cycle 20 homolog)
- cnbpa (CCHC-type zinc finger, nucleic acid binding protein a)
- cnbpb (CCHC-type zinc finger, nucleic acid binding protein b)
- coa3a (cytochrome C oxidase assembly factor 3a)
- csnk1da (casein kinase 1, delta a)
- csnk1db (casein kinase 1, delta b)
- dazl (deleted in azoospermia like)
- dcun1d2a (DCN1, defective in cullin neddylation 1, domain containing 2a)
- dcun1d2b (DCN1, defective in cullin neddylation 1, domain containing 2b)
- dcun1d4 (DCN1, defective in cullin neddylation 1, domain containing 4 (S. cerevisiae))
- dcun1d5 (DCN1, defective in cullin neddylation 1, domain containing 5 (S. cerevisiae))
- dda1 (DET1 and DDB1 associated 1)
- dhx29 (DExH-box helicase 29)
- dip2ba (DIP2 acetate--CoA ligase B (putative)a)
- eif5a2 (eukaryotic translation initiation factor 5A2)
- esco2 (establishment of sister chromatid cohesion N-acetyltransferase 2)
- fanci (FA complementation group I)
- fbxw7 (F-box and WD repeat domain containing 7)
- fxr1 (FMR1 autosomal homolog 1)
- fzr1b (fizzy and cell division cycle 20 related 1b)
- gpc3 (glypican 3)
- gper1 (G protein-coupled estrogen receptor 1)
- gsk3ba (glycogen synthase kinase 3 beta, genome duplicate a)
- gsk3bb (glycogen synthase kinase 3 beta, genome duplicate b)
- guf1 (GTP binding elongation factor GUF1)
- hdr (hematopoietic death receptor)
- inavaa (innate immunity activator a)
- jmjd4 (jumonji domain containing 4)
- klhl40a (kelch like family member 40a)
- klhl40b (kelch like family member 40b)
- larp1 (La ribonucleoprotein 1, translational regulator)
- larp4aa (La ribonucleoprotein 4Aa)
- larp4b (La ribonucleoprotein 4B)
- lin28ab (lin-28 RNA binding posttranscriptional regulator Ab)
- mad2l2 (mitotic arrest deficient 2 like 2)
- mettl3 (methyltransferase like 3)
- mettl5 (methyltransferase 5, N6-adenosine)
- mib1 (MIB E3 ubiquitin protein ligase 1)
- mif4gda (MIF4G domain containing a)
- mif4gdb (MIF4G domain containing b)
- mrnip (MRN complex interacting protein)
- nck1a (NCK adaptor protein 1a)
- nck1b (NCK adaptor protein 1b)
- ndfip1l (Nedd4 family interacting protein 1, like)
- pabir2 (PABIR family member 2)
- pcif1 (phosphorylated CTD interacting factor 1)
- pef1 (penta-EF-hand domain containing 1)
- phf23a (PHD finger protein 23a)
- phf23b (PHD finger protein 23b)
- prrc1 (proline-rich coiled-coil 1)
- pxylp1 (2-phosphoxylose phosphatase 1)
- pycard (PYD and CARD domain containing)
- pym1 (PYM homolog 1, exon junction complex associated factor)
- rad21a (RAD21 cohesin complex component a)
- rnft2 (ring finger protein, transmembrane 2)
- si:ch211-178n15.1 (si:ch211-178n15.1)
- sirt2 (sirtuin 2 (silent mating type information regulation 2, homolog) 2 (S. cerevisiae))
- smyd5 (SMYD family member 5)
- socs5b (suppressor of cytokine signaling 5b)
- tmem259 (transmembrane protein 259)
- tp53 (tumor protein p53)
- trib1 (tribbles pseudokinase 1)
- trub2 (TruB pseudouridine (psi) synthase family member 2)
- ube2s (ubiquitin-conjugating enzyme E2S)
- upf3a (UPF3A regulator of nonsense mediated mRNA decay)
- upf3b (UPF3B regulator of nonsense mediated mRNA decay)
- uqcc2 (ubiquinol-cytochrome c reductase complex assembly factor 2)
- usp16 (ubiquitin specific peptidase 16)
- zgc:103482 (zgc:103482)

GO term: positive regulation of protein metabolic process
Any process that activates or increases the frequency, rate or extent of the chemical reactions and pathways involving a protein.
Identifier: GO:0051247
Synonyms: positive regulation of cellular protein metabolic process; positive regulation of cellular protein metabolism; positive regulation of protein metabolism; up regulation of cellular protein metabolic process; up regulation of protein metabolic process; up-regulation of cellular protein metabolic process
Parent terms: is a positive regulation of macromolecule metabolic process; is a regulation of protein metabolic process
Regulates: positively regulates protein metabolic process
Child terms with annotated genes: positive regulation of protein modification process (21); positive regulation of translation (29); positive regulation of protein catabolic process (22); positive regulation of proteolysis (7); positive regulation of hemoglobin biosynthetic process (1); positive regulation of glycoprotein metabolic process (1)
